# CUX1 (cut like homeobox 1)

Organism: Homo sapiens
Source: ChEA3 tissue library, all tissues
Content: genes co-expressed with the factor in samples of this tissue

Co-expressed genes (300):
NCOR2 TRRAP AKT1 MED13L TNRC18 INPPL1 RAI1 NUMA1 CDC42BPB ARHGAP35 PRRC2B PIEZO1 SEC16A FOSL2 TBC1D9B SRRM2 MYO18A TOM1L2 SRCAP MTCL2 MAVS ESYT2 PLXNB2 CIC CHD3
KDM5C HUWE1 WNK1 ATN1 INTS1 CPT1A ANKRD52 MEF2D TPCN1 SUPT6H TLN1 PRRC2A DVL3 MLXIP PRR12 NFIC CREBBP PKD1P1 UBR4 HCFC1 TAOK2 ZMIZ1 MPRIP WDTC1 ZNF592
ARHGEF17 MAPKAPK2 HECTD4 TMEM164 TRAPPC9 HTT PCNX3 DNM2 BLTP2 HNRNPUL1 USF2 ERGIC1 BCAS3 ULK1 RPTOR MACROH2A1 CICP14 SULF2 MEPCE EEF1A2 PRKACA USP32 MADD MAFK ATP2A2
EP300 GSE1 HIPK1 PACS1 PHF2 SLC4A2 PRPF8 BCL9L ARHGEF11 ANO6 MECP2 GNB2 RP11-958N24.1 TRIO SBF1 CAPNS1 RAB5B TRAPPC10 SMARCD2 PKD1 EP400 TNS1 FAM120A UPF1 NCOA3
PPDPF BTBD2 GNAS ST3GAL4 GTF2I MINK1 MXD4 ANAPC2 MGRN1 ATXN2L INF2 FBRS FOXK1 RERE RXRA CENPB TMEM127 NOTCH2 BAHCC1 MTPN NFIX OGDH MIR1199 POLR2A SSH3
KDM3B PIP5K1C SMARCC2 FAM168A KDM2A EEF2 VPS13D RREB1 ABCC1 GRINA PPP1R12C RUSF1 SKI ZNF609 POM121 AGPAT3 AP1B1 TET3 PTGS1 MAX SYMPK ZNF316 RUFY1 TBC1D9 SCRIB
MYO9B ADCY6 PKHD1L1 CALCOCO1 GAB2 ZMIZ2 ACAP3 SF1 MLLT1 MED13 MAN2C1 PTPA DYNC1H1 ZNF185 NACC2 KIF13A ACIN1 GP1BA NPEPL1 CNOT3 UBTF LRP1 MARK2 KMT2D PDXK
ABL1 GAA STRN4 PACS2 NUCB1 HIPK2 REPIN1 CERS2 ZNF865 MAN2A2 PPP6R1 FLNA RNF169 TRIM8 PLXND1 RUNX1 FAM168B TNS3 ARHGEF2 TSPAN9 TUBB1 PTPN18 RCOR1 MROH1 RALGDS
SH3GLB2 TBX2 MCM3AP GBF1 NSD1 G6PD GNB1 LRRC32 SGSM2 CAMTA2 MED12 PTPN23 MAP4 KRT8 RAB1B GPR107 NCKAP5L SPATA20 SCAF1 MBTPS1 SLC9A1 GAK ZDHHC7 CHD4 FBRSL1
CRAMP1 NOP9 ACTN4 PLEKHM2 CPSF1 EHBP1L1 DYNLL2 CTSA LENG8 ELF4 ETS2 BRD2 NDST1 ZC3H7B ATXN1L CUL9 TTC7A CMTM5 MAML1 APH1A MYH14 SETD1B DIDO1 CTDSP2 ARF3
BAZ2A CHPF2 CUEDC1 HNRNPUL2 ZNF664 SIN3B IRS1 SMURF1 MGAT4B NFE2L1 GGTA1P CABIN1 VGLL4 ZNF710 PHRF1 CIZ1 SELENON GAS2L1 SZRD1 LAMB2 RIPOR1 ZBTB4 SP1 CELSR2 GRAMD4
GNA15 SEPTIN9 PHF12 TANC2 MEGF8 ZER1 MAML3 NR2C2 CCDC85C SLC12A7 ERF NCOA4 AHNAK UBN1 SLC38A10 HDLBP GNA12 CEP170B CTDSP1 TREML1 CLCN7 SMG6 LTBP3 MSI2 LARP1
